Organism: Caenorhabditis elegans
Source: WormEnrichr library GO Cellular Component AutoRIF Predicted zscore
Set type: genes predicted for the term from their co-expression with genes already linked to it

Genes (200):
trcs-2, gyg-2, apx-1, gld-1, mcd-1, memi-1, glp-1, picc-1, dnsn-1, hira-1, ced-3, C50B6.3, rnr-1, T24D1.3, puf-6, Y24F12A.1, ntl-2.2, cye-1, mex-5, K09E3.7, npp-9, pup-2, act-2, wdr-5.3, F31F6.3,
ppm-1.D, C50F2.2, snpc-1.2, H04D03.2, egg-3, par-3, klp-19, zwl-1, R04D3.3, top-2, Y53F4B.9, memi-2, rif-1.1, crml-1, ergo-1, marc-3, egg-6, cdc-25.1, C50E3.5, hpo-40, mcm-7, scc-1, tbc-2, mcm-10, sur-2,
ubr-5, xpo-1, dgtr-1, zyg-9, meg-1, puf-10, cgh-1, lat-1, plk-1, sep-1, W06B4.1, icp-1, K12D12.5, lin-54, cpg-1, him-1, Y48G1C.8, nos-1, hcp-4, rga-3, hcp-1, smc-3, gpd-1, ztf-20, F41G3.6,
F56C9.6, oops-1, T24D1.2, mcm-2, puf-11, spn-4, npp-10, imb-2, meg-4, brf-1, mes-1, Y77E11A.7, mes-4, pqn-59, lin-36, nefr-1, C32D5.10, mbtr-1, wago-1, xnd-1, F33E11.3, Y43E12A.3, sas-1, athp-1, ani-1,
puf-5, gla-3, tbb-1, gld-3, lotr-1, dnj-5, isw-1, F52B5.2, hat-1, citk-2, tlk-1, nos-3, T07C4.3, hsr-9, F46B6.5, C49F5.6, T19H12.2, T19B4.5, meg-2, npp-7, tim-1, F31F6.2, ced-9, usip-1, ulp-2,
mex-1, pig-1, D1044.6, F26G1.1, apr-1, rnp-8, kin-4, nasp-2, mre-11, meg-3, dut-1, gsox-1, puf-7, mcm-4, npp-8, sup-17, hmp-2, cbd-1, rme-2, zen-4, W04A8.6, rcor-1, npp-3, srgp-1, sumv-1,
mip-2, orc-4, deps-1, pold-1, gld-4, samp-1, F19B10.5, ima-2, smc-4, lem-4, gon-4, ifet-1, efl-1, lex-1, ari-1.4, let-99, mex-6, cdt-2, oma-2, wee-1.3, daf-18, sun-1, rsa-2, sqv-5, C27D9.1,
npp-14, dna-2, Y57A10A.31, F31F6.1, W03C9.2, orc-1, gon-14, ect-2, pole-1, F23D12.2, C08F8.3, pgap-1, mcm-3, puf-3, zif-1, mrp-4, emb-5, unc-71, zyg-12, hrde-1, era-1, memi-3, nemp-1, cyk-4, cpb-3

Gene set: microtubule organizing center (GO:0005815)
